regulation of RNA metabolic process
Pseudomonas aeruginosa PAO1, Gene Ontology annotations

Any process that modulates the frequency, rate or extent of the chemical reactions and pathways involving RNA.

Identifier: GO:0051252
Synonyms: regulation of RNA metabolism
Parent terms: is a regulation of nucleobase-containing compound metabolic process; is a regulation of macromolecule metabolic process
Regulates: regulates RNA metabolic process
Child terms with annotated genes: regulation of RNA stability (3); negative regulation of RNA metabolic process (79); positive regulation of RNA metabolic process (87); regulation of mRNA metabolic process (2); regulation of RNA biosynthetic process (528)
Aspect: biological process
Further genes annotated only to more specific terms: 530
Evidence codes: IEA electronic annotation

Genes annotated directly (1):
- PA1772 (ribonuclease activity regulator protein RraA): involved in, IEA
